Relations of Homo sapiens TAF8 in curated interaction databases, through Pathway Commons

TAF8 interacts with AK6 (IntAct/HPRD) [PMID 14580349, 28514442]; AR (BioGRID) [PMID 33640491]; BCAR1 (BioGRID) [PMID 33001583]; BRD2 (BioGRID) [PMID 30554943, 31753913]; BRD3 (BioGRID) [PMID 30554943, 31753913]; BRDT (BioGRID) [PMID 30554943]; BTBD8 (IntAct/BioGRID) [PMID 26496610]; CHMP4B (BioGRID) [PMID 31586073]; DSCC1 (IntAct/BioGRID) [PMID 28514442, 33961781]; EIF2S3 (IntAct) [PMID 32814053]; ENG (IntAct/BioGRID) [PMID 31540324]; ESR1 (IntAct/BioGRID) [PMID 31527615]; ESR2 (BioGRID) [PMID 29509190]; FEV (IntAct/BioGRID) [PMID 35140242]; FKBP1A (IntAct) [PMID 32814053]; FMR1 (IntAct/BioGRID) [PMID 26949739]; GAN (BioGRID) [PMID 33961781]; GNB2 (BioGRID) [PMID 23326349]; H3-4 (BioGRID) [PMID 17884155, 20850016]; HERC2 (BioGRID) [PMID 29511261]; HSPA2 (IntAct) [PMID 32814053]; KIF7 (IntAct/BioGRID) [PMID 26496610]; KPNA2 (BioGRID) [PMID 15870280]; KPNB1 (BioGRID) [PMID 15870280]; MED26 (IntAct/BioGRID) [PMID 21729782].
TAF8 interacts with MEF2A (BioGRID) [PMID 23326349]; PLK2 (IntAct/BioGRID) [PMID 26186194, 28514442]; SARS1 (IntAct) [PMID 32814053]; SPATA25 (BioGRID) [PMID 33961781]; SUPT7L (BioGRID) [PMID 17375202]; TAF1 (IntAct/DIP/BioGRID/HPRD) [PMID 14580349, 23292512, 26186194, 28514442, 29111974, 31753913 and 1 more]; TAF10 (IntAct/DIP/BioGRID/HPRD) [PMID 14580349, 15870280, 17375202, 19114550, 23292512, 26186194 and 2 more]; TAF11 (IntAct/DIP/BioGRID/HPRD) [PMID 14580349, 23292512, 28514442, 29111974, 33961781]; TAF12 (IntAct/DIP/BioGRID/HPRD) [PMID 14580349, 23292512, 26186194, 28514442, 33961781]; TAF13 (IntAct/DIP/BioGRID) [PMID 17375202, 23292512, 28514442, 33961781]; TAF2 (IntAct/BioGRID/HPRD) [PMID 14580349, 26186194, 28514442, 33961781]; TAF3 (IntAct/DIP/BioGRID) [PMID 23292512, 28514442, 33961781]; TAF4 (IntAct/DIP/BioGRID/HPRD) [PMID 11564872, 14580349, 23292512, 26186194, 28514442, 33961781]; TAF4B (IntAct/BioGRID) [PMID 26186194, 28514442, 33961781]; TAF5 (IntAct/DIP/BioGRID/HPRD) [PMID 14580349, 17375202, 23292512, 26186194, 28514442, 33961781]; TAF6 (IntAct/DIP/BioGRID/HPRD) [PMID 14580349, 17375202, 23292512, 26186194, 28514442, 33961781]; TAF7 (IntAct/DIP/BioGRID/HPRD) [PMID 14580349, 23292512, 26186194, 28514442, 29111974, 33961781]; TAF7L (IntAct/BioGRID) [PMID 28514442, 33961781]; TAF9 (IntAct/DIP/BioGRID/HPRD) [PMID 14580349, 23292512, 26186194, 28514442, 33961781]; TAF9B (IntAct/BioGRID) [PMID 26186194, 28514442, 33961781]; TBP (DIP/BioGRID) [PMID 14580349, 17375202, 17967894, 23292512, 23326349, 33961781]; TNIP1 (BioGRID) [PMID 36898370]; TRIM25 (BioGRID) [PMID 29117863]; TTC29 (IntAct/BioGRID) [PMID 26186194, 28514442]; TUSC2 (BioGRID) [PMID 33961781].
TAF8 interacts with UBR5 (BioGRID) [PMID 31365120]; ZCCHC10 (BioGRID) [PMID 33961781]; ZDHHC17 (IntAct/BioGRID) [PMID 24705354, 26186194, 33961781]; ZRANB1 (BioGRID) [PMID 35944360].
TAF8 is in a complex with TAF1 (IntAct) [PMID 9695952, 12237304, 14681455, 16531235, 19308322, 23292512 and 4 more]; TAF10 (IntAct) [PMID 9695952, 12237304, 14681455, 16531235, 19308322, 23292512 and 4 more]; TAF11 (IntAct) [PMID 9695952, 12237304, 14681455, 16531235, 19308322, 23292512 and 4 more]; TAF12 (IntAct) [PMID 9695952, 12237304, 14681455, 16531235, 19308322, 23292512 and 4 more]; TAF13 (IntAct) [PMID 9695952, 12237304, 14681455, 16531235, 19308322, 23292512 and 4 more]; TAF2 (IntAct) [PMID 9695952, 12237304, 14681455, 16531235, 19308322, 23292512 and 4 more]; TAF3 (IntAct) [PMID 9695952, 12237304, 14681455, 16531235, 19308322, 23292512 and 4 more]; TAF4 (IntAct) [PMID 9695952, 12237304, 14681455, 16531235, 19308322, 23292512 and 4 more]; TAF4B (IntAct) [PMID 9695952, 12237304, 14681455, 16531235, 19308322, 23292512 and 4 more]; TAF5 (IntAct) [PMID 9695952, 12237304, 14681455, 16531235, 19308322, 23292512 and 4 more]; TAF6 (IntAct) [PMID 9695952, 12237304, 14681455, 16531235, 19308322, 23292512 and 4 more]; TAF7 (IntAct) [PMID 9695952, 12237304, 14681455, 16531235, 19308322, 23292512 and 4 more]; TAF9 (IntAct) [PMID 9695952, 12237304, 14681455, 16531235, 19308322, 23292512 and 4 more]; TBP (IntAct) [PMID 9695952, 12237304, 14681455, 16531235, 19308322, 23292512 and 4 more].